Organism: Homo sapiens
Source: ChEA3 tissue library, hematopoietic
Content: genes co-expressed with the factor in samples of this tissue

Co-expressed genes (300):
INSM2, DCX, NEFM, SNAP91, PCDHA8, SCRT2, HMX1, MAP2, GAP43, TFAP2B, INA, NSG2, MAB21L2, KIF5C, L1CAM, TRIM67, NEFL, CDK5R2, LRRTM1, ST8SIA2, SYNPO2, GRIA2, STMN2, PHYHIPL, PHF21B,
CNTFR, CELF3, GNAO1, SLC18A3, WI2-2221J1.1, MAB21L1, NMNAT2, CPLX2, TAGLN3, MARCHF11, VIP, NRCAM, CH17-140K24.5, HAND2, CHRM2, RIMBP2, PHOX2B, SLITRK6, PLPPR4, HOXD3, ADAMTS9, TPBGL, PCDHB6, ANK2, HRH3,
SCRT1, CHGA, RGS5, FAM167A, MYCN, SRRM3, FAM163B, LGR5, GNG4, AC023274.6, TH, ELAVL4, ADAMTS19, INSRR, ATCAY, GULP1, SCGN, PRSS12, ATP1A3, SHC3, XKR7, PHOX2A, RP11-656G20.1, TBX3, C14orf132,
SNAP25, OR5AO1P, AC009336.19, KIAA0408, CACNG7, SFRP1, HOXD4, IGSF9B, DPYSL4, SMAD9, SYN2, CSRNP3, NACAD, DPYSL5, SCN3B, PLPPR5, PCDHA12, NSG1, FABP6, SYT4, ISL1, RP3-403A15.5, PRPH, MEX3A, CHST8,
VGF, HOXD9, PRELID1P2, DDC, UNC5B, PCDHA11, CNTN1, TUB, RP5-944M2.4, RP11-703I16.2, RBFOX2, RASL11B, HOXC5, TLX2, RAI2, CEND1, CLVS2, ACTL6B, ELAVL3, PCDHB10, ODAM, KLHL13, PDZD4, PCDHB4, KCNC1,
GREB1, NETO2, CHRNB2, FARP1, PCDHAC2, HOXC8, KIAA1549, SEMA6D, UNC13A, PROX1, IGFBPL1, RTL5, TMEM151B, ADAM23, RP11-415I12.2, TUBB2B, FAIM2, TBX2, CNTN2, PCDHB16, PCDHA2, GRIK2, GPR50, COL22A1, RIMS4,
UCHL1, PTPRN, MLLT11, B4GALNT1, ENAH, GABRB3, CRMP1, TMEM212, EML5, FAM163A, PCBP3, ZBTB8B, SLIT3, OPRD1, SCG3, HOXC4, MTUS1, KCNE4, TCEAL7, TMEM178B, ZNF536, KIF21A, GJC1, SAG, FEV,
AC009014.3, AC006328.9, CCND1, P2RX3, GAL3ST3, SCG2, RP11-515E23.1, RIMS2, PFN2, LRRC4B, MARK1, SLC6A15, CHRNA3, BMPR1A, SLC4A8, ADGRF1, SEPTIN3, SOX11, GREM1, DOK4, TMEM198, TRMT9B, SRARP, HAMP, EFCAB3,
FAM222A, RBP1, ASCL1, PTN, FAM166AP5, AKAP6, JPH4, GATA3, TMEM108, CBLN1, RET, NOS1, DPT, GRIN1, NKAIN1, TACC2, TWIST1, HOXD8, FERMT2, INTU, TTBK1, KCNH6, DQX1, ADAMTS4, RP11-286N22.8,
CACNG4, SYTL2, CSPG4P12, SEZ6L2, PCDHB9, TMEM132A, TCAF1, SLC7A14, SSTR2, ZDBF2, HR, PGAP1, SH2D3A, MAP1B, TMEM202, MAPT, CRABP2, RPS27P18, RP11-481A20.4, PCDHA10, SFTPB, IFT22, TSPAN10, GDAP1L1, CXXC4,
AOPEP, POPDC1, TBX20, CSMD1, PLPP2, KIF26B, G6PC2, UNC5C, CNDP1, HHAT, NCAM1, ZNF382, DUX4L20, DUX4L22, DUX4L23, DUX4L24, ARHGAP28, POPDC3, ARPIN, SLC52A1, RP11-857B24.2, PCDHGC4, KCNJ8, MAST1, VAX2,
FGF13, RP4-701O16.5, PDIA2, LIPG, XPR1, SPTLC1P3, TCTN1, DNM1P48, KCTD16, TRIM73, RP11-111N20.4, SLC22A7, WTIP, ISLR2, AC007742.3, ELOCP26, CCDC30, RBM22P2, TLCD2, HSPA8P18, FBLIM1, MIPOL1, CDKL5, CTXN2, MIR9-1HG

Transcription factor: ESRRG (estrogen related receptor gamma)
